# CHiP CNOT3-19339689

Organism: Mus musculus
Source: Enrichr library ESCAPE
Set type: gene sets from embryonic stem cell studies: binding targets, perturbation responses, interactions and screen hits
Resource: http://www.maayanlab.net/ESCAPE/

Genes (1544):
1110034A24RIK, 1700052K11Rik, 1700065D16Rik, 2010016I18Rik, 2410004P22RIK, 2510009E07Rik, 2510039O18Rik, 3110048E14RIK, 4631402N15RIK, 4931440P22Rik, 5330438D12Rik, 6820408C15Rik, 9130019P16Rik, 9430078G10Rik, 9530056K15Rik, A430057M04Rik, A530095I07Rik, A830031A19Rik, A830073O21Rik, Aaas, Aagab, Aanat, Abhd1, Abhd5, Ablim2,
Abtb2, Acot1, Acot12, Acot2, Acot3, Acot4, Acot5, Acot6, Acsl3, Actb, Actg1, Actr1b, Adamts2, Adamts20, Adamtsl4, Adcy2, Adcy7, Add3, Adpgk, Adprs, Adra2c, Adrb2, Adrm1, ADSS, AF397014,
Afg3l1, Agpat2, AI413582, AI839735, AI841794, AI847670, AI851790, Aimp1, Ajuba, Akap1, Akap10, Akr1b1, Alas1, Aldh1l2, Alg5, Alkbh2, Alkbh4, Alkbh5, Aloxe3, Ambra1, Amer2, Ampd3, Angptl1, Ankib1, Ankrd10,
Ankrd13c, Ankrd17, Ankrd33b, Ankrd37, Ankrd49, Ankrd54, Anks1, Ano6, Antxr2, Ap5b1, Apbb2, Apln, Aplp2, Apobec3, Arf2, Arf4, Arf6, Arglu1, Arhgdia, Arih1, Arl1, Arl8b, Armc6, Armc7, Armc9,
Arpc5, Arpc5l, Arrdc2, Arv1, Arvcf, Arxes1, Arxes2, Asb6, Asb8, Atad2b, Atf5, Atg16l1, Atg3, Atg4b, Atox1, Atp10a, Atp13a1, Atp5f1c, Atp5if1, Atp6ap2, Atp6v1b2, Atpaf2, Atxn7l2, AU014645, AU022252,
AW049765, AW822216, AY074887, B3galt6, B3GNT1, B430319F04Rik, B4galnt3, B4galt1, B4galt3, Babam2, Bacc1, Bag5, Banp, BC003331, BC004853, BC019561, BC021891, BC030477, BC031181, BC034204, BC035295, BC035954, BC037034, BC040758, BC043934,
BC046331, BC051227, BC052055, BC056474, BC056923, BC057627, BC057893, BC060631, BC088983, BC107364, Bcl11a, Bcl11b, Bclaf1, Bcor, Bicd2, Birc6, Bmp1, Bmper, Bmpr2, Bnc2, Bnip2, Bop1, Bpnt2, Brca1, Brca2,
Bricd5, Brms1, Btbd6, C130040N14Rik, C1qbp, C1ql1, C1qtnf3, C76566, C85492, Ca5a, Ca7, Caap1, Cabin1, Cables1, Cabp7, Cacna2d3, Cacybp, Calm1, Calm3, Camk2b, Camk2g, Capn7, Casp14, Casp9, Casr,
Catsper2, Catsperz, Cbfb, Cbln1, Cbx8, Ccdc12, Ccdc124, Ccdc177, Ccdc18, Ccdc187, Ccdc69, Ccdc88a, Ccn2, Ccne1, Ccne2, Ccnl2, Ccser2, Cct6a, Cd151, Cd164, Cd247, Cd320, Cd3d, Cd3g, Cd83,
Cdc50a, Cdc5l, Cdc7, Cdca4, Cdh1, Cdk11b, Cdkn1b, Cds2, Celf1, Cenpl, Cep135, Cep57, Cep68, Cep78, Cers1, Ces3b, Cfap20, Cfl1, Cgas, Chaf1a, Chchd1, Cherp, Chgb, Chit1, Chml,
Chmp2a, Chst2, Chst8, Ciao3, Cib1, Cideb, Cinp, Cisd1, Ckap2, Clca2, Clcn2, Cldn3, Clk1, Clock, Cmtm4, Cmtm8, Cmtr1, Cnbp, Cnih3, Cnn3, Cnnm2, Cnot11, Cnot2, Cnot3, Cnot7,
Coa5, Coa8, Cog4, Col15a1, Col16a1, Col18a1, Col27a1, Col4a1, Col4a2, Colgalt2, Comtd1, Copg2, Coq2, Coq8b, Coro6, Cox14, Cox5a, Cox6a1, Coxfa4l3, Cpe, Cpne1, Cpne2, Cpsf4, Cpsf4l, Creb1,
Creb3l3, Crebl2, Crtap, Crtc1, Cry1, Cryba1, Csnk1d, Ctnnal1, Ctps1, Ctrl, Ctu1, Cul2, Cul5, Cxxc4, Cyfip2, Cyld, Cyp2r1, Cyp2s1, Cyth1, D130079A08Rik, D17H6S56E-5, D830050J10Rik, D8Ertd738e, Dalrd3, Dars2,
Daxx, Dbndd2, Dck, Dclre1a, Dctd, Dctn6, Ddx20, Ddx46, Deaf1, Defb14, Defb4, Dennd1a, Dennd2d, Dennd5b, Denr, Derl3, Desi2, Dffb, Dgat1, Dgcr8, Dgkz, Dhdds, Dhx9, Diaph1, Dipk2a,
Dll1, Dlx3, Dmbt1, Dna2, Dnaaf1, Dnaaf19, Dnah5, Dnai4, Dnaja1, Dnajb4, Dnajc1, Dnajc16, Dnajc19, Dnajc2, Dnajc5, Dnajc8, Dnase1l2, Dner, Dnm1l, Dock4, Dock7, Dohh, Dolk, Dolpp1, Dpp8,
Dsg2, Dstn, Dstyk, Dtx4, Dus3l, Dusp15, Dusp26, Dvl1, Dynll2, Dzip1l, E2f5, E2f7, Eaf2, Ears2, Ecel1, Ech1, Edc4, Eea1, Eftud2, Ehbp1l1, Eif3a, Eif3f, Eif3h, Eif3m, Eif4a2,
Eif5b, Elovl1, Elp2, Emc8, Emilin1, Enkd1, Eno1, Eno3, Enoph1, Enpp4, Epb41l5, Epc1, Ephb2, Eprs1, Eral1, Ercc6l2, Ergic2, Eri1, Ero1b, Esrra, Esyt2, Etf1, Etv6, Exoc2, Exosc8,
Faap100, Fads6, Fam110b, Fam13b, Fam171b, Fam174a, Fam187a, Fam219b, Fam241b, Fam76b, Fam78a, Fam89b, Fam98c, Fancm, Farsa, Fasn, Fastkd5, Fbl, Fbln1, Fbxl15, Fbxl4, Fbxl7, Fbxo46, Fbxo8, Fdx1,
Fem1al, Fem1b, Ferd3l, Fgd6, Fgf18, Fgf3, Fkbp10, Fkbp3, Fkbp5, Flii, Flt3, Fmnl1, Fndc3b, Foxa3, Foxc2, Foxd2, Foxf1, Foxo1, Foxo3, Foxq1, Foxs1, Frmd6, Fryl, Fstl1, Fstl4,
Fubp1, Fubp3, Fzr1, Gabra5, Galnt14, Galnt3, Galr3, Gars1, Gas1, Gas2l1, Gatc, Gba2, Gbx2, Gcat, Gdf1, Gdf6, Gdpgp1, Gfra4, Gga2, Gga3, Gid4, Gjc1, Glul, Gm266, Gm973,
Gmeb2, Gmppb, Gna14, Gnas, Gnb1l, Gnpda1, Gnptg, Golph3, Golt1b, Gorasp2, Got1, Gp1bb, Gpatch3, Gpr137c, Gprasp3, Gprc5c, Gps1, Grcc10, Grhl3, Gsc, Gsdme, Gse1, Gspt1, Gstcd, Gtf2a2,
Gtf2f1, Gtf3a, Gtf3c1, Gtpbp1, H1f0, H1f1, H1f5, H2ac10, H2ac12, H2ac13, H2ac18, H2ac19, H2ac23, H2ac4, H2ac6, H2ac7, H2ac8, H2aj, H2ax, H2az1, H2bc11, H2bc12, H2bc13, H2bc14, H2bc18,
H2bc22, H2bc3, H2bc4, H2bc7, H2bc9, H3c1, H3c10, H3c11, H3c13, H3c14, H3c15, H3c2, H3c3, H3c4, H3c6, H3c7, H3c8, H4c1, H4c11, H4c14, H4c16, H4c17, H4c2, H4c3, H4c4,
Haglr, Has3, Hccs, Heatr3, Hecw2, Hells, Hhat, Hhex, Hint2, Hmcn1, Hmga1, Hmga2, Hmgn1, Hmgn2, Hmgxb4, Hnrnpa3, Hnrnpab, Hnrnpdl, Hnrnpu, Homer1, Hopx, Hoxa11, Hoxa3, Hoxa5, Hoxc12,
Hoxd10, Hoxd8, Hpdl, Hps6, Hs3st3b1, Hs6st1, Hsd11b2, Hsd17b4, Hsd17b8, Hsdl1, Hsf1, Hsf4, Hspd1, Hspe1, Htr7, Hunk, Hyal2, Hycc1, Iah1, Iars1, Iba57, Icam5, Id4, Idh2, Ier5,
Iffo1, Ifit2, Ifrd1, Igsf1, Igsf21, Igsf8, Ihh, Ikzf3, Il16, Il17rc, Il6ra, Ilkap, Impdh1, Ing1, Inha, Inka2, Insig2, Insm1, Insm2, Ints12, Ints8, Ipmk, Ipo11, Ipo9, Iqcg,
Iqsec3, Irak3, Irx6, Isca1, Isl2, Itfg1, Itgav, Itgb1, Itgb4, Itpkc, Jak1, Josd1, Jund, Kank4, Kansl2, Kat2a, Kcnc3, Kcnmb4, Kcnn2, Kcnq1, Kctd18, Kctd3, Kctd5, Kdm2a, Kdm5b,
Khdrbs1, Khk, Khsrp, Kif13a, Kif22, Kif26b, Kin, Kit, Klf13, Klf4, Klf5, Klhdc4, Klhdc8a, Klhl21, Klhl28, Klhl31, Klrg2, Kmt2b, Kmt5b, Kndc1, Kpna2, Krit1, Krt25, Krt6a, Large1,
Ldlrap1, Letm1, Lig4, Limk2, Lipe, Lipt2, Lix1, Lmln, Lmnb2, Lmo2, Lmx1a, Lnx2, LOC380994, LOC432637, LOC432743, LOC432982, LOC434280, LOC628586, LOC639653, Lonp1, Lpar3, Lrig2, Lrrc24, Lrrc25, Lrrc40,
Lrrc58, Lrrk2, Lrwd1, Lsm11, Lsm6, Ltb4r1, Lurap1l, Lypd1, Lyrm2, Lyset, Mafg, Man2a1, Man2b1, Map1lc3b, Map2k2, Map2k5, Map3k4, Map3k5, Map3k6, Map6, Map6d1, Mapk1, Mars1, Mars2, Mat2a,
Matr3, Mblac2, Mchr1, Mcm7, Mcoln1, Mcph1, Mcrip2, Mecr, Med22, Med25, Medag, Mesp2, Mettl26, Mff, Mfn1, Mgat3, MGC107702, Mgme1, Mia3, Micu2, Mief1, Mief2, Mier1, Mims2, Mipep,
Miso1, Mixl1, Mmaa, Mmp15, Mob1b, Mocos, Mplkip, Mpnd, Mppe1, Mre11a, Mri1, Mro, Mrpl12, Mrpl32, Mrpl48, Mrpl49, Mrpl52, Mrpl57, Mrps26, Mrps7, Msh6, Msi2, Msn, Mtarc2, Mtch2,
Mtdh, Mtf2, Mthfd1l, Mthfsd, Mtmr4, Mtmr9, Mtnap1, Mto1, Mtres1, Mtus1, Mtx2, Mus81, Mybl2, Myo10, Myo5a, Myo5b, Myoz1, Mypop, Mzb1, Nadk, Nae1, Nags, Nans, Naprt, Nat8f1,
Natd1, Nav2, Nbr1, Ncam1, Ncapd3, Ncbp2, Nckap5l, Ncoa5, Ncor1, Ndc1, Ndel1, Ndrg3, Ndufa13, Ndufa6, Ndufaf3, Ndufs5, Nebl, Nefh, Nelfe, Nenf, Nes, Neurog2, Nfasc, Nfat5, Nfyc,
Ngfr, Nhlrc1, Nhlrc2, Nif3l1, Nipbl, Nipsnap2, Nkd2, Nkx2-1, Nkx2-4, Nkx6-2, Nlrp10, Nog, Nol3, Arc, Nol4, Nol7, Nop2, Notch2, Notum, Nptx1, Nptx2, Nptxr, Nr1d2, Nr4a2, Nrarp, Nrg3,
Nrtn, Nrxn2, Nsfl1c, Nsg1, Nsmce3, Nsun2, Ntng2, Nucleolin, Nudt19, Numa1, Nup188, Nup43, Nup62, Nup98, Oas1g, Ocln, Ogg1, Olig1, Onecut1, Onecut3, Opn3, Oprd1, Or10q3, Or13a25, Or2i1,
Or51l14, Or52i2, Or52s6, Or5d37, Or5p58, Or6b2b, Orc6, Ormdl3, Osr2, Ost4, Otop2, Otx1, Ovol1, P3h1, P3h4, P4hb, P4htm, Pabir1, Pacc1, Pacs1, Paip1, Pak1ip1, Pakap, Pam, Papolb,
Papss1, Paqr9, Pard3, Pax2, Pbx3, Pcdha5, Pcdhb12, Pcdhb13, Pcdhb21, Pcdhga11, Pcdhga8, Pcdhga9, Pcdhgb4, Pcdhgb5, Pcdhgb7, Pcgf2, Pcmt1, Pdcd6ip, Pdia3, Pdik1l, Pdlim2, Pdpr, Pdss2, Pdxp, Pdzd8,
Per2, Perp, Pex2, Pfkfb3, Pfn1, Pgls, Pgp, Pgr, Phactr4, Phkb, Phlda3, Phyhipl, Pid1, Pigl, Pigp, Pigyl, Pik3ip1, Pik3r2, Pip4k2c, Pithd1, Pitpnb, Pitx1, Pkhd1, Pla2g2d, Plcb3,
Plec, Plekhm3, Plk4, Plod1, Plpp6, Plxnc1, Pm20d2, Pmpcb, Pofut4, Poglut1, Pole, Polr1d, Polr1e, Polr2h, Polr3d, Pomt1, Pop5, Pou4f1, Ppia, Ppib, Ppil3, Ppl, Ppm1e, Ppm1g, Ppm1k,
Ppp1r14b, Ppp1r35, Ppp3cb, Ppp3cc, Ppp4r3a, Ppp6c, Pramel7, Prdm16, Prdx1, Prdx5, Prelid3b, Prep, Mbp, Prkab1, Prkar2b, Prkcz, Pkd1, Prmt2ip, Prpf40b, Prpf6, Prph, Prr3, Prrc1, Prss8, Psat1,
Psd, Psg16, Psma2, Psma3, Psma4, Psma7, Psmb3, Psmb9, Psmc2, Psmd7, Psph, Ptcd1, Ptcd2, Ptdss2, Pten, Ptges2, Pgf, Pthlh, Ptma, Ptpn12, Ptpn2, Ptpn3, Ptpn5, Ptpn6, Ptpn9,
Ptpre, Ptprg, Ptpru, Pxmp2, Pycr2, Qrfpr, Rab10, Rab1b, Rab20, Rab23, Rab27b, Rab33b, Rab6a, Rab9b, Rabepk, Rabl6, Rad23b, Rad54b, Radil, Raf1, Rai14, Ranbp1, Ranbp2, Rarb, Rasa3,
Rasgrp1, Rasip1, Rasl10a, Raver2, Rb1cc1, Rbks, Rbm12, Rbm38, Rbm39, Rbm6, Rbm7, Rbms2, Rbmx, Rbmxl1, Rcan2, Rcc1, Rcn2, Rdh10, Rdx, Recql, Rela, Rer1, Rfc1, Rfc4, Rffl,
Rfk, Rfng, Rgp1, Rheb, Rhot1, Rimbp3, Ring1, Riok3, Riox1, Ripk1, Rnaseh2b, Rnasek, Rnd2, Rnf149, Rnf151, Rnf2, Rnf225, Rnf24, Rnf26, Rnf4, Rnf44, Rnpep, Rock1, Rock2, Rogdi,
Ror2, Rpa1, Rpe, Rph3al, Rpl10a, Rpl14, Rpl17, Rpl28, Rpl32, Rpl35, Rpl5, Rpl7, Rpl7a, Rps15a, Rps17, Rps19, Rps2, Rps20, Rps8, Rptor, Rrp1b, Rwdd1, Rxfp2, Rxrb, Rybp,
S100pbp, Sall1, Samd10, Sap18, Sap30, Saraf, Sarm1, Sart1, Scamp1, Scand1, Cd36, Scarf2, Sccpdh, Scn3b, Scrib, Scyl3, Sdf4, Sdk2, Sebox, Secisbp2, Seh1l, Sema6c, Senp8, Sephs2, Serbp1,
Serf1, Sertad1, Sesn2, Setd5, Setdb1, Sez6, Sap130, Sfn, Sfrp2, SFRS10, Sp5, Sgf29, Sh3gl1, Sh3rf1, She, Shfl, Shisa4, Sin3a, Sinhcaf, Siva1, Ska3, Ski, Skic2, Slc10a7, Slc11a2, Slc15a4,
Slc16a14, Slc16a3, Slc18a1, Slc19a2, Slc22a3, Slc25a1, Slc25a10, Slc25a11, Slc25a29, Slc25a51, Slc27a2, Slc2a1, Slc2a8, Slc30a5, Slc35a5, Slc35b1, Slc35f5, Slc36a4, Slc37a1, Slc39a6, Slc51b, Slc5a11, Slc5a2, Slc6a2, Slc7a1,
Slc7a7, Slc9a8, Slk, Sltm, Slx9, Sly, Smad7, Smarcb1, Smarce1, Smim14, Smim15, Smo, Smpd1, Smtnl2, Smyd2, Smyd4, Snai1, Snai3, Snap23, Snrpa1, Snrpb, Sntb2, Sntg1, Snu13, Snx4,
Snx5, Snx9, Socs2, Socs3, Socs4, Sod2, Sowahd, Sox1, Sox11, Sp8, Spag8, Spart, Spata6l, Spmip3, Spock2, Spon1, Spred1, Sptan1, Sra1, Srd5a1, Srebf1, Srm, Srrm1, Srrm2, Ss18,
Ss18l1, Ssbp4, Sstr2, Ssu72, St14, St3gal4, St8sia5, Stag1, Stam, Stam2, Stat1, Stat3, Stat5b, Stk17b, Stk25, Stk38, Stoml1, Stra6l, Strn, Sub1, Sugp2, Sumf1, Sumo3, Suox, Surf2,
Svil, Swap70, Sycp2, Synm, Syt10, Taar4, Tac4, Tacc2, Taco1, Taf11, Taf12, Tal1, Tap1, Tapbpl, Tardbp, Tas2r136, Tbc1d24, Tbc1d9, Tbck, Tbk1, Tbxa2r, Tcam1, Tcf12, Tcf3, Tcf7,
Tcp11l2, Tcte2, Tef, Tesmin, Tfdp1, Thap2, Thap4, Thbs4, Them6, Thoc5, Tiam2, Ticrr, Timm21, Timm50, Tiparp, Tiprl, Tkt, Tle4, Tll1, Tlx3, Tm2d2, Tm2d3, Tmbim4, Tmcc2, Tmed10,
Tmed5, Tmem106c, Tmem11, Tmem131, Tmem168, Tmem192, Tmem229b, Tmem245, Tmem50a, Tmem54, Tmem62, Tmem70, Tmem80, Tmpo, Tmprss11e, Tnfaip2, Tnfaip8, Tnfrsf21, Tomm20, Tomm22, Tomm40, Top6bl, Tor1a, Tor1aip2, Tpcn2,
Tpk1, Tpm4, Tpr, Tprkb, Tra2a, Tradd, Trappc5, Trim26, Trim27, Trim39, Trim59, Trim65, Trim7, Trmt112, Trmt2a, Trp53, Tsn, Tsnax, Tspan4, Tsr3, Tssk3, Tssk6, Ttc14, Ttc7, Ttc9,
Tubb3, Tusc2, Twist2, Twsg1, Txn1, Txndc11, Txndc16, Txndc9, Txnrd3, Tyr, Tyro3, Tyw2, U2surp, Uba1y, Ubald2, Ube2g1, Ube2g2, Ube2k, Ube2l3, Ube2o, Ube2t, Ube3a, Ubfd1, Ubox5, Ubqln1,
Ubr1, Ubxn2a, Uck1, Uggt1, Umps, Unc119, Unc50, Unc5b, Ung, Upf1, Usf2, Usp10, Usp13, Usp16, Usp22, Usp38, Usp39, Ust, Utp23, Vac14, Vamp5, Vars2, Vcf1, Vdac2, Vezt,
Vldlr, Vps26b, Vps35, Vps36, Vps37a, Vps4b, Vrk2, Vsx1, Vtn, Vwa2, Was, Wasf3, Wbp1, Wdhd1, Wdr20, Wdr41, Wdr47, Wdr75, Wdr83, Wee1, Wfdc6b, Wipf1, Wnt10b, Wnt5a, Wnt9b,
Wrap53, Wrnip1, Xkr7, Xpo6, Xrcc2, Xylt1, Yap1, Yars1, Yars2, Ythdf2, Ywhab, Yy1, Zbtb1, Zbtb11os1, Zbtb22, Zbtb25, Zbtb32, Zbtb44, Zbtb46, Zbtb5, Zc3h7a, Zcchc3, Zcchc9, Zdhhc1, Zdhhc14,
Zdhhc20, Zdhhc5, Zfat, Zfc3h1, Zfp105, Zfp106, Zfp12, Zfp202, Zfp219, Zfp277, Zfp3, Zfp36l2, Zfp385b, Zfp398, Zfp418, Zfp428, Zfp438, Zfp445, Zfp451, Zfp513, Zfp52, Zfp536, Zfp553, Zfp646, Zfp655,
Zfp663, Zfp668, Zfp706, Zfp786, Zfyve16, Zfyve28, Zkscan14, Zkscan5, Zmat3, Zmiz1, Zmiz1os1, Zmynd19, Znhit2, Zpbp2, Zpr1, Zranb2, Zswim4

Study: PMID:19339689
